tRNA (m2G10) methyltransferase complex
Homo sapiens, Gene Ontology annotations

A protein complex required for the methylation of the guanosine nucleotide at position 10 (m2G10) in tRNA. In S. cerevisiae, this complex consists of at least two subunits, Trm11p and Trm112p.

Identifier: GO:0043528
Parent terms: is a tRNA methyltransferase complex
Aspect: cellular component
Evidence codes: IBA biological aspect of ancestor; IDA direct assay

Genes annotated directly (2):
- TRMT11 (tRNA methyltransferase 11): part of, IDA PMID:37283053
- TRMT112 (tRNA methyltransferase activator subunit 11-2): part of, IBA
